GO term: regulation of inflammatory response to wounding
Species: Rattus norvegicus
Database: Gene Ontology annotations
Description: Any process that modulates the frequency, rate or extent of the inflammatory response to wounding.
Identifier: GO:0106014
Parent terms: is a regulation of inflammatory response; is a regulation of response to wounding
Regulates: regulates inflammatory response to wounding
Child terms with annotated genes: negative regulation of inflammatory response to wounding (12); positive regulation of inflammatory response to wounding (3)
Aspect: biological process
Evidence codes: ISO sequence orthology; ISS sequence or structural similarity

Genes annotated directly (1):
- Alox5 (arachidonate 5-lipoxygenase): involved in, ISS; ISO

Further genes annotated to more specific terms (13):
Stat3, Mdk, Extl3, Reg3b, Il17a, Ptpn6, Il33, Reg3g, Siglecg, Cd24, Dsg2, Grn, Git1
